# CENP-A recruiting complex

Organism: Homo sapiens
Source: Enrichr library Jensen COMPARTMENTS
Set type: proteins located in a subcellular compartment
Resource: http://compartments.jensenlab.org/

Genes (20):
BTRC, CENPA, CENPC, CNP, CRBN, CUL4A, DDB1, DNMT3A, H3-3A, H3-3B, HJURP, KAT7, KRT14, MIS18BP1, OIP5, PLK1, RBBP4, RBBP7, SUV39H1, TFPI
